Organism: Homo sapiens
Source: Harmonizome dataset DisGeNET Gene-Disease Associations
Set type: disease
Association: gene-disease associations curated from genetic association studies
Measurement: genetic association by data aggregation from genome-wide association and other genetic association studies

Genes (1172):
NMU, KLF2, GSTK1, MIA, C16orf82, MAFB, WNT3, SLC6A4, CALCR, ADAMTS1, SORT1, SAA2, IRF8, NHS, NRG4, PTPRA, FABP3, CCL21, TGFBR2, GMCL2, HECTD1, BRAP, ZFPM2, CD93, ERCC2,
NR1I2, PCYT1A, DEFA1, ANGPT2, COL4A1, NCAM1, PTAFR, MBD2, ATP2B1, KCNJ8, ZNF208, ANGPTL3, GLI3, SERPINE2, FCGR3A, ARID5B, TERF1, JAZF1, PRRT2, CDK18, PHACTR1, GPT, GGTLC3, PLA2G7, ADRB1,
KALRN, CP, MMP3, ALOX15, CYP2C19, IL15, CXCL12, NEXN, ABRAXAS2, EGR3, ESYT3, GPD1L, ZPR1, DDAH1, GUCY1A1, CCR5, PF4, SREBF2, FCGR2B, PPIF, F11, SPARC, APOC1, MICOS10-NBL1, S100A6,
ADORA2A, LRP1, SOD2, ERFE, MTOR, FGFR4, C1QTNF9, SP6, STN1, ATF4, MMP12, ABCG8, ABCG2, AQP5, EGLN1, MRTFA, TAGLN, ITGB3, EBP, OPA1, ACHE, RAPSN, CYBA, PIK3CD, PSRC1,
ACKR3, F12, NOTCH1, HSD11B1, NFKBIZ, KMT2A, GGPS1, LAMP2, NAT2, FUNDC1, MAS1, MPRIP, MC4R, FABP2, CD14, MBL2, LOC102724560, RARRES2, CELSR2, PPAN, BCHE, CNR1, POC1A, MPI, POU2F3,
CXCR4, COL3A1, CBS, PLTP, TCN2, CTNNB1, CYP2C18, NFE2L2, FCAMR, ESR1, ALOX5, SELENBP1, CMTM5, TRPS1, YWHAZ, CCL19, GSTA1, BCL2, HDAC9, RCBTB1, PRKCA, PLA2G2D, CTSS, NOS1, APOL1,
EHMT1, EEF2, ENHO, APLNR, SERPINH1, IL17A, PITX2, CCL17, BAX, MON2, NUDT1, MUSK, VWF, MYD88, ALOX5AP, ALPL, IL1RN, CNBP, XPO5, LIPG, ATP4B, MB, LMAN1, ITGA2, GJA4,
CKMT2, ARG1, SERPINE1, KCTD10, SPP1, RPN1, IL18BP, IL22, LMNA, PPIA, INSIG1, SPAAR, SNRNP70, ICAM1, FCGR1A, NPR3, GALNT2, CXCR1, GNB3, MARK2, CYBB, P2RY12, KRT8, HBA2, PLA2G6,
CALM1, S100A12, DAB2IP, GDF10, GSTT1, HSPA2, RLN1, NQO1, IFNB1, CD59, LIPC, HPSE2, UGT1A1, MOK, DCLRE1C, CLEC7A, CRK, TRPV1, KLLN, PPP1R15A, ITGA2B, TNFSF14, RBP4, MMP13, IL7,
PHLPP1, JCAD, CASP3, BMP4, CALCA, ACE2, IL16, SFRP4, DKK3, ANXA2, OGG1, CNNM2, CXCL5, EGR1, MT-CO2, TBL1Y, APLN, PKD1, MAP3K7CL, MADD, TMEM170A, MPHOSPH6, SERPINB2, MMP7, ARC,
CCHCR1, MCFD2, PTGS1, SELL, OR10A4, EDN1, VPS51, TLR3, MYLK, HNF1A, PTGDS, IDO1, EFNA5, SLC25A20, BRCA1, FGF4, KNG1, KDM3A, MTAP, CHD1L, VEGFC, MAPK1, KIF6, MFAP1, SOAT2,
RTEL1, AHSA1, MYB, CDKN2A, CD40, PSMA6, P2RY11, CLOCK, SI, MEPE, FSD1L, TGM2, DDAH2, SLC22A6, TNF, PGF, FSD1, IL6R, NUCLEOLIN, COX8A, IGFBP1, CAMK2N1, THPO, MSRA, MMP23B,
CAMP, GCG, RPSA, PCSK9, FEN1, TFPI2, CES1, IGF2, F10, SOCS1, TNFRSF13C, SLN, ERLIN1, ADAM33, HP, SLC33A1, NLRP12, ACADS, C5, SELENOS, GJA1, ADM, CX3CL1, USF1, GALNT3,
PLA2G10, CHI3L1, TYRP1, HSPD1, GRAP2, AMFR, SOCS3, BMP2, DDIT4, IFNL3, GGT1, APOM, CCL11, PON2, MIA3, HSPA1B, CD46, CALM3, AMH, TYMS, SLC9A1, TRIB1, GSK3B, CASP1, ESR2,
PRKG1, KCNMB1, CST3, DICER1, CFDP1, XRCC1, FTO, CREG1, TNFRSF9, OLR1, NNMT, NUCB2, NPY, MT2A, FCGR2C, MRAS, ADRB2, DECR1, F11R, GPX3, NOX5, CCDC92, NDUFAB1, TLR7, LIPA,
NR3C2, MVK, CTSB, NBL1, CCL2, KIF2B, HSPB2, CXCL9, ADAMTS13, SRC, JAG1, QRSL1, BCL3, CRH, METRNL, PIK3C2A, APOA5, TGFB3, BACH2, BSND, PRKAA2, KCNQ3, PTEN, IGFBP7, HAMP,
APOD, VIM, IGF1, NOTCH3, DHCR7, ERBB3, TLR2, MT-CO1, ITLN1, LPL, NOD2, ABCG5, EARS2, IL23A, UCN, SAA1, ADIPOQ, HSPG2, NR3C1, STK11, SETD7, ASCC1, IL1A, CASQ2, CSF1,
RETN, HSPB1, KLK1, FADS1, LCE1A, TIMP1, HPGDS, TNFRSF11A, SELENOP, B2M, MVP, TBX5, GALNT4, CCR2, GMFG, FGF23, GP1BA, AGT, PTGS2, BTN2A1, MTTP, ARHGEF7, ALB, FLNA, CPA4,
SOD3, PTX3, DEFA3, THRA, CNDP1, KLF4, ADRB3, SLC26A4, COL18A1, UTS2R, MET, ARG2, PPAN-P2RY11, NPFFR2, SH2B3, FOXP3, ABCA1, SCG2, CCR9, IGFBP3, HSPA8, NGF, FLAD1, ADORA1, CD36,
FGF2, PPIC, TLR4, MPZL2, APOE, POSTN, ACAT2, CA2, TFR2, AP1S2, AS3MT, PPARA, F5, LGALS3BP, MAPK8, AKR1A1, ARPP21, HIF1A, HABP2, CAT, PLPP3, MCF2L2, TIMP4, LTBP1, INTS4,
CALM2, PRKCE, KDM1A, ACTA2, TGFB2, EXTL3, BSG, FBN1, PRKAA1, PADI2, ACP1, TXNL1, MIF, AIDA, RNLS, VKORC1, CORT, PLA2G2A, SERPINA5, HECTD4, ADD1, OPRM1, CYP4A11, ZNF484, TNFRSF11B,
RUNX3, NOS1AP, NOD1, ADAR, PROC, TM7SF2, AKT1, GREM1, TIMP2, DMD, CPB2, IL23R, TNNT1, FBN2, PSMD4, GSTM2, LDLR, BRD2, P2RX4, IL27, PCSK1, CHDH, ELMO1, WDR12, CYP7A1,
YOD1, SCARB1, RMDN3, ATF6, S100A8, TRAF5, TUG1, LDB2, RENBP, LUM, MEF2A, APCS, ADRA2A, HSPA4, GAS6, AICDA, FCGR2A, MEFV, POR, IL4, ADIPOR1, ENPP1, ANGPT1, CTLA4, SFTPD,
AGXT2, MFGE8, TNFRSF1B, GRK2, TNFSF10, CD69, GCH1, RELA, ALOX15B, F7, TMSB4X, ENTREP1, GPR162, SESN2, ATM, C12orf43, SENP1, GCKR, CYP3A5, ACACB, LRP8, FUT3, TXNIP, IRAK1, AIMP2,
P2RY1, GSTM1, STAT3, TRIM21, NFKBIA, TFPI, CAV1, TNFRSF1A, TNFSF4, PRORP, EDNRA, OXCT1, SEMA6A, XKR6, SMPD1, ENTPD1, NR1H3, APOC3, DESI1, ESM1, SIRT6, ANP32B, OTC, FOS, GHSR,
LBP, ILK, GRK4, PIK3CA, EZH2, PER2, SLCO1B1, CXCL10, SLC7A13, AREG, PLAU, PLA2G5, F3, SENP3, NTN1, CTRB1, PDE3B, APC, ZFHX3, BTBD8, CD28, SIRT1, UTS2, IL2, ALDH2,
EDIL3, SIGLEC1, TFAP2B, SELE, GFAP, PPARG, GDF11, IRS1, CLEC1B, FGFR1, HCAR2, ABCC9, APOB, UMOD, RFX1, FOLH1, AGER, ADORA2B, SCN5A, ABCC8, GP6, CPA3, SUB1, ST8SIA4, ERCC1,
TRIB3, IGFBP4, MMP1, COL4A2, IL32, FGB, C3, PDCD4, SELPLG, STARD7, SYK, APRT, CD68, MUC16, ATXN2L, FXYD1, ARL15, EHD3, LPAR1, ACAT1, PLAAT1, HMOX1, LRP6, GPLD1, CX3CR1,
PIGR, AKT2, TERT, POLDIP2, MMP2, TADA2A, IFNA13, ABCB6, ANGPTL2, ASXL1, TBPL1, HEATR6, KDR, CXCL8, GC, LPA, TNFAIP3, KLK4, FOXE3, ANXA1, SERPINA1, CTH, ABCA4, CACNA1C, GLP1R,
NFKB1, EBF1, ZGLP1, IFNA1, SPESP1, NES, HSPA14, ZNF606, IRF6, LAG3, TRAF6, PON3, RNF213, DOCK7, PON1, PLIN5, AHSG, P2RX3, GAPDH, TPSD1, CXCR6, ACCS, CYP27A1, PF4V1, GABPA,
GCA, UCP1, CRLF2, TGFB1, S100A9, NXT1, GLP2R, KLF5, CLU, ITGAM, MPO, DIAPH1, RLN2, EPHX2, PKP2, FBXW7, IL15RA, CCL5, ROS1, CSF3, HLA-G, RCAN1, VCP, CFH, F2RL3,
MGAM, THBD, CIRBP, ABO, LEP, PROM1, MYLIP, ASGR1, DBP, SLCO6A1, PIK3CB, CETP, SLC52A2, KIDINS220, CYP2J2, CCL18, PCLAF, KLF15, PLN, ACR, EPRS1, TNNI3, RYR2, BMAL1, CCN2,
MSX2, C1QTNF12, ADAM10, SERPINB9, ETS1, ARRB2, CYP2E1, INSR, APOA1, ANPEP, ADA2, PIMREG, MTR, VEGFB, GRIK4, TNC, IL12B, TRAF1, CR1, SCAI, CD40LG, CHIT1, RNF19A, DUOX1, VDAC1,
NLN, HLA-DRB1, VCAM1, AP2A2, BCAR1, ANGPTL8, TBC1D9, WNK1, FETUB, MTARC2, RPA1, FN1, CDH13, SLC5A2, PIK3CG, SYT1, PLA2G15, TCF21, FADS2, EPO, UCP2, GLO1, PPBP, ANKS1A, SLC22A3,
ISYNA1, EGF, CYP2C9, EIF5A, F2R, F13A1, GDF2, ECE1, APEX1, IL33R, BCO1, TNFSF13, S100A1, C1QTNF1, PRDX1, TSLP, ACP5, PTH, PDE4D, GOLGA6A, BECN1, ACE, BUD13, CDH2, KEAP1,
PDGFD, USP9Y, INS, ADIPOR2, BGLAP, APPL1, MGP, CCN1, IFRD1, CYP3A4, S100B, EDNRB, SREBF1, ELN, SETD2, EIF2AK4, CAD, VEGFA, RASGRF2, PLG, COMT, INSIG2, PPARGC1A, MAPK3, XPR1,
LGALS3, VDR, GPER1, CYP2D6, ADH1C, IL37, FGF21, TCF7L2, HTR2A, NT5E, HDAC4, TP53, CYP2C8, TRPM7, FLOT2, CRISPLD1, ST6GALNAC5, NANOS3, AKR1B1, SMAD3, ADH1B, HGF, TLR8, SIRT3, PLA2G1B,
CYP2B6, CYP11B2, LGALS2, CYP2R1, MAP1LC3A, LOX, KLF10, AHR, WNT5A, COMP, TTR, ABCB1, SLC5A1, PRKCH, IL18, SHBG, DUOX2, IL33, HES1, IRS2, NOS2, ZC3HC1, TNFRSF4, TAB1, ADRA2B,
CPS1, GPX1, LCN2, ADAMTS7, SLC22A8, UGT1A6, PECAM1, IL6, HLA-DQB1, LCAT, MCU, CD44, AGTR1, LTA, SLC2A9, PTPN22, ARSA, LRPPRC, KRT1, ENDOG, SUMO4, C1QTNF3, FABP4, MAPK14, PPARD,
ADAM17, SUV39H1, CCR7, FGF19, PAPPA, THBS1, TRPC3, OPN4, GCLC, GORASP1, HFE, KIF2C, MLXIPL, MYDGF, NPPB, FCGR3B, ADA, CEL, LPCAT3, SIRT4, IL5, BDNF, ACTB, C3AR1, UBE2Z,
GPIHBP1, NOS3, IL17D, PLB1, GZMB, IFNGR2, SERPINA12, CYP19A1, SPG7, SOSTDC1, CPE, NTRK2, PRDM10, CXCL16, SLC12A3, SOAT1, RAB9A, GSTP1, NPC1, CCN4, GHRL, SEMA3A, HHIPL1, MRPL28, MMRN1,
CXCR2, STAT1, RYR3, LONP1, PPID, HMGB1, IL34, DPP4, SLC35G1, TCP1, KL, FOXM1, PRKAB1, AVP, PRKCB, NOX4, IL1B, AMPD1, ANXA5, ADORA3, ZNF217, CD34, NDST4, HAND2, SOST,
ELANE, C5AR2, THBS2, FAS, SMARCA4, MRPS6, ADRA1D, SORBS3, IL17F, LRRC3B, NLRP3, HMGB2, CRP, MFAP5, RELB, MMP14, FLT1, IRF3, SPHK1, S100G, NADSYN1, TRIM63, ACSS2, ASIC3, TES,
PROCR, F8, PEAR1, MYH11, FOXC1, MMP9, PARL, MAT2A, SERPINF1, EPAS1, ACKR2, GLUL, HPSE, CSN2, NPC1L1, JPH3, MTHFR, TREML4, FOXO3, ARL2BP, CAP1, POMC, ABCG1, JAK2, AR,
IFNG, MFN2, THBS4, NAMPT, FGF1, SLC2A6, CD86, TREM1, HSPA1A, C1QL3, CYSLTR1, CEBPA, F2, CYP1A1, CDKN2B, SMUG1, MYBPC3, CD163, PIAS1, ADAMTS4, SRGN, MTRR, CAPG, APOA2, BRINP3,
KLF14, ANGPTL4, VLDLR, HMGCR, CAPN10, ADTRP, CYP17A1, SCN9A, PSMD9, TNFRSF6B, APOA4, ADAM8, GMCL1, FDPS, METRN, SELP, CSF2, TSPO, TGFBR1, IL6ST, REN, HSPB3, BTNL2, AGTR2, IL17RA,
RIPK3, IRF2BP2, HSPA5, MMP8, EGFR, SCD, CASR, PDGFA, CYP4F2, GDF15, IL10, KCNJ5, TFEB, GATA2, LEPR, GCK, BHMT, LMOD1, TXN, PPM1B, ABCC6, SOD1

Set: Coronary Arteriosclerosis
Link: https://www.disgenet.org/browser/0/1/0/C0010054
